Organism: Sus scrofa
Source: Gene Ontology annotations
Aspect: molecular function
Evidence codes: IEA electronic annotation

Genes annotated directly (2):
- TAP1 (transporter 1, ATP binding cassette subfamily B member): enables, IEA
- TAP2 (transporter 2, ATP binding cassette subfamily B member): enables, IEA

Further genes annotated to more specific terms (3):
ABCB9, SLC15A2, SLC15A4

GO term: peptide transmembrane transporter activity
Enables the transfer of a peptide from one side of a membrane to the other.
Identifier: GO:1904680
Parent terms: is a transmembrane transporter activity
Child terms with annotated genes: peptide:proton symporter activity (2); ABC-type peptide transporter activity (3)
